Organism: Saccharomyces cerevisiae S288C
Source: Gene Ontology annotations
Aspect: cellular component
Evidence codes: IBA biological aspect of ancestor; IDA direct assay; IEA electronic annotation

Genes annotated directly (6):
- MIC60 (Mic60p): part of, IDA PMID:21944719; IDA PMID:21987634; IDA PMID:22009199; IBA
- MIC26 (Mic26p): part of, IDA PMID:21944719; IDA PMID:21987634; IDA PMID:22009199; IEA; 1 more
- MIC10 (Mic10p): part of, IDA PMID:21944719; IDA PMID:21987634; IDA PMID:22009199; IEA
- MIC27 (Mic27p): part of, IDA PMID:21944719; IDA PMID:21987634; IDA PMID:22009199
- MIC12 (Mic12p): part of, IDA PMID:21944719; IDA PMID:21987634; IDA PMID:22009199; IEA
- MIC19 (Mic19p): part of, IDA PMID:21944719; IDA PMID:21987634; IDA PMID:22009199

GO term: MICOS complex
Mitochondrial inner membrane complex involved in maintenance of crista junctions, inner membrane architecture, and formation of contact sites to the outer membrane. In Saccharomyces cerevisiae the complex has six subunits: MIC10, MIC12, MIC19, MIC26, MIC27, and MIC60.
Identifier: GO:0061617
Synonyms: Fcj1 complex; MINOS complex; mitochondrial contact site and cristae organizing system; MitOS complex
Parent terms: is a inner mitochondrial membrane protein complex
